# prechordal plate formation

Organism: Danio rerio
Source: ZFIN single-gene phenotypes, by affected structure or process
Aspect: biological process

The formation of the prechordal plate. The prechordal plate is a thickening of the endoderm at the cranial end of the primitive streak formed by the involution of Spemann's organizer cells. The prechordal plate and the notochord induce the formation of the neural plate from the overlying ectodermal cells.

Genes whose perturbation gives this phenotype (6):
- myo1b (myosin IB): (decreased process quality) WT + MO1-myo1b ZDB-PUB-101222-18
- wnt11f2 (wnt 11, family member 2): (disrupted) wnt11f2<tx226/tx226> ZDB-PUB-030408-5
- ezrb (ezrin b): (decreased process quality) WT + MO2-ezrb ZDB-PUB-101222-18
- ppp1r12a (protein phosphatase 1, regulatory subunit 12A): (decreased process quality) WT + MO3-ppp1r12a ZDB-PUB-101222-18
- rnf111 (ring finger protein 111): (disrupted) AB + MO2-rnf111 ZDB-PUB-150127-6; (disrupted) AB + MO1-rnf111 ZDB-PUB-150127-6
- vsx1 (visual system homeobox 1 homolog, chx10-like): (process quality) WT + MO2-vsx1 ZDB-PUB-140826-7

Identifier: GO:0021501
Parent terms: is a anatomical structure formation involved in morphogenesis; part of nervous system development
